O-Phosphoethanolamine
Homo sapiens, Harmonizome dataset HMDB Metabolites of Enzymes

The ethanolamine mono-ester of phosphoric acid, and a metabolite of phospholipid metabolism. This phosphomonoester shows strong structural similarity to the inhibitory neurotransmitter GABA, and is decreased in post-mortem Alzheimer's disease brain. (Chemical Entities of Biological Interest Ontology, CHEBI_17553)

Link: http://www.hmdb.ca/metabolites/HMDB00224
Set type: metabolite
Association: protein-metabolite associations by manual literature curation
Measurement: association by literature curation

Genes (10):
- CHKA (choline kinase alpha)
- CHKB (choline kinase beta)
- ETNPPL (ethanolamine-phosphate phospho-lyase)
- SGPL1 (sphingosine-1-phosphate lyase 1)
- PLAAT2 (phospholipase A and acyltransferase 2)
- ETNK1 (ethanolamine kinase 1)
- ENPP6 (ectonucleotide pyrophosphatase/phosphodiesterase 6)
- PCYT2 (phosphate cytidylyltransferase 2, ethanolamine)
- PHOSPHO1 (phosphoethanolamine/phosphocholine phosphatase 1)
- ETNK2 (ethanolamine kinase 2)
